# spiral limbus

Organism: Mus musculus
Source: Alliance of Genome Resources curated wild-type expression
Aspect: anatomical structure

Genes expressed here (24):
- Aqp3 (aquaporin 3): (TS28, immunohistochemistry) PMID:12031518
- Dkk3 (dickkopf WNT signaling pathway inhibitor 3): (TS28, RNA in situ) PMID:26859490
- Slc7a5 (solute carrier family 7 (cationic amino acid transporter, y+ system), member 5): (TS28, RNA in situ) PMID:21878515; (TS27, RNA in situ) PMID:21878515
- Btd (biotinidase): (TS28, immunohistochemistry) PMID:16107307
- Mirc35hg (microRNA cluster 35, host gene): (TS27, RNA in situ) PMID:28819115
- Minar2 (membrane integral NOTCH2 associated receptor 2): (TS27, knock-in reporter) PMID:35727972
- Gab1 (growth factor receptor bound protein 2-associated protein 1): (TS27, knock-in reporter) PMID:29408807
- Otoa (otoancorin): (TS27, immunohistochemistry) PMID:11972037; (TS28, immunohistochemistry) PMID:11972037
- Gjb3 (gap junction protein, beta 3): (TS28, RNA in situ) PMID:14516671
- Otog (otogelin): (TS28, immunohistochemistry) PMID:11506947; (TS27, immunohistochemistry) PMID:11506947
- Malat1 (metastasis associated lung adenocarcinoma transcript 1 (non-coding RNA)): (TS27, RNA in situ) PMID:28819115
- Ccdc50 (coiled-coil domain containing 50): (TS27, immunohistochemistry) PMID:17503326; (TS28, immunohistochemistry) PMID:17503326
- Ccn2 (cellular communication network factor 2): (TS27, RNA in situ) PMID:12712324
- Gjb5 (gap junction protein, beta 5): (TS27, RNA in situ) PMID:14516671
- Slco1c1 (solute carrier organic anion transporter family, member 1c1): (TS28, RNA in situ) PMID:21878515; (TS28, immunohistochemistry) PMID:21878515
- Gata3un (Gata3 upstream neighbor): (TS27, RNA in situ) PMID:28819115
- Mir6715 (microRNA 6715): (TS27, RNA in situ) PMID:24942165
- Slc16a2 (solute carrier family 16 (monocarboxylic acid transporters), member 2): (TS28, RNA in situ) PMID:21878515; (TS27, RNA in situ) PMID:21878515
- Adgra3 (adhesion G protein-coupled receptor A3): (TS28, knock-in reporter) PMID:34395423; (TS27, RNA in situ) PMID:34395423
- Mir224 (microRNA 224): (TS27, RNA in situ) PMID:24470395
- Tbx18 (T-box18): (TS26, RNA in situ) PMID:18353863; (TS23, RNA in situ) PMID:18353863
- Rara (retinoic acid receptor, alpha): (TS28, RNA in situ) PMID:12464434
- Gjb1 (gap junction protein, beta 1): (TS27, RNA in situ) PMID:14516671
- Msi1 (musashi RNA-binding protein 1): (TS28, immunohistochemistry) PMID:15076722; (TS27, immunohistochemistry) PMID:15076722

Identifier: EMAPA:35496
Parent terms: part of cochlear duct
